GO term: trans-synaptic signaling by trans-synaptic complex, modulating synaptic transmission
Species: Macaca mulatta
Database: Gene Ontology annotations
Description: Cell-cell signaling between presynapse and postsynapse, mediated by transynaptic protein complexes, that modulates the synaptic transmission properties of the synapse.
Identifier: GO:0099557
Parent terms: is a trans-synaptic signaling by trans-synaptic complex; is a trans-synaptic signaling, modulating synaptic transmission
Aspect: biological process
Evidence codes: IEA electronic annotation

Genes annotated directly: involved in, IEA (7):
CBLN2, CBLN1, CBLN3, GRID1, EFNB3, CBLN4, GRID2
